GO term: positive regulation of autophagosome maturation
Species: Mus musculus
Database: Gene Ontology annotations
Description: Any process that activates or increases the frequency, rate or extent of autophagosome maturation.
Identifier: GO:1901098
Synonyms: activation of autophagosome maturation; positive regulation of autophagic vacuole fusion; positive regulation of autophagosome fusion; up regulation of autophagic vacuole fusion; up regulation of autophagic vacuole maturation; up regulation of autophagosome maturation
Parent terms: is a positive regulation of organelle organization; is a positive regulation of macroautophagy; is a positive regulation of protein-containing complex disassembly; is a regulation of autophagosome maturation
Regulates: positively regulates autophagosome maturation
Aspect: biological process
Evidence codes: IBA biological aspect of ancestor; IDA direct assay; IEA electronic annotation; IMP mutant phenotype; ISO sequence orthology; ISS sequence or structural similarity

Genes annotated directly (9):
- Adrb2 (adrenergic receptor, beta 2): involved in, ISS; IEA
- Calcoco2 (calcium binding and coiled-coil domain 2): involved in, ISS; IBA
- Clec16a (C-type lectin domain family 16, member A): acts upstream of or within, IMP PMID:24949970
- Fyco1 (FYVE and coiled-coil domain containing 1): involved in, IBA; IEA; ISO
- Igtp (interferon gamma induced GTPase): involved in, IDA PMID:16940170; ISO
- Irgm1 (immunity-related GTPase family M member 1): involved in, IDA (occurs in macrophage) PMID:16888103; ISO
- Irgm2 (immunity-related GTPase family M member 2): involved in, ISO
- Smcr8 (Smith-Magenis syndrome chromosome region, candidate 8 homolog (human)): involved in, ISS; IEA; ISO
- Tom1 (target of myb1 trafficking protein): involved in, ISS; IEA; ISO
